# phospholipid binding

Organism: Rattus norvegicus
Source: Gene Ontology annotations
Aspect: molecular function
Further genes annotated only to more specific terms: 301
Evidence codes: IBA biological aspect of ancestor; IDA direct assay; IEA electronic annotation; IMP mutant phenotype; IPI physical interaction; ISO sequence orthology; ISS sequence or structural similarity; TAS traceable author statement

Binding to a phospholipid, a class of lipids containing phosphoric acid as a mono- or diester.

Genes annotated directly (29):
- Anxa1 (annexin A1): enables, IDA PMID:17993484; IEA
- Apoe (apolipoprotein E): enables, IDA PMID:2492020; IBA; ISO
- Arhgap35 (Rho GTPase activating protein 35): enables, ISS; IEA; ISO
- Bad (BCL2-associated agonist of cell death): enables, ISS; ISO
- Bdh1 (3-hydroxybutyrate dehydrogenase 1): enables, IDA PMID:7138813
- Bin2 (bridging integrator 2): enables, ISS; IBA; ISO
- Cps1 (carbamoyl-phosphate synthase 1): enables, IPI with PubChem_Compound:5287898 PMID:1898084; IDA PMID:3680220
- Cptp (ceramide-1-phosphate transfer protein): enables, ISS; ISO
- Faah (fatty acid amide hydrolase): enables, IMP PMID:17158103
- Fabp1 (fatty acid binding protein 1): enables, IMP PMID:12479568
- Got2 (glutamic-oxaloacetic transaminase 2): enables, IDA PMID:3997814
- Lpar1 (lysophosphatidic acid receptor 1): enables, IMP PMID:16504475
- Lpar3 (lysophosphatidic acid receptor 3): enables, IMP PMID:16504475
- Map1b (microtubule-associated protein 1B): enables, IPI with phosphatidylinositol phosphate, PubChem_Compound:5287505, PubChem_Compound:6323481 PMID:9278459
- Marcks (myristoylated alanine rich protein kinase C substrate): enables, IDA PMID:8611023
- Nsfl1c (NSFL1 cofactor): contributes to, IDA PMID:12146947
- Otc (ornithine transcarbamylase): enables, IDA PMID:3680220
- Pacsin1 (protein kinase C and casein kinase substrate in neurons 1): enables, IDA PMID:22355135; IBA; ISO
- Pitpna (phosphatidylinositol transfer protein, alpha): enables, IDA PMID:11104777
- Pla2g2a (phospholipase A2 group IIA): enables, IBA; IEA; ISO
- Plcb2 (phospholipase C, beta 2): enables, IDA PMID:9931017
- Plcd1 (phospholipase C, delta 1): enables, IDA PMID:15755258
- Rph3a (rabphilin 3A): enables, TAS PMID:7946335
- Sgip1 (SH3GL interacting endocytic adaptor 1): enables, ISO; ISS PMID:17626015
- Snca (synuclein alpha): enables, IDA PMID:11679584; IEA; ISO
- Syt1 (synaptotagmin 1): enables, IDA PMID:2333096; IDA PMID:9830048; IEA; ISO
- Syt14 (synaptotagmin 14): enables, IBA; IEA; ISO
- Syt16 (synaptotagmin 16): enables, IBA; IEA; ISO
- Sytl4 (synaptotagmin-like 4): enables, IEA; ISS; ISO

Genes annotated directly: enables, ISO (25):
- Agap1 (ArfGAP with GTPase domain, ankyrin repeat and PH domain 1)
- Apoa2 (apolipoprotein A2)
- Apob (apolipoprotein B)
- Apoh (apolipoprotein H)
- Arhgap26 (Rho GTPase activating protein 26)
- Baiap2l2 (BAR/IMD domain containing adaptor protein 2 like 2)
- Baiap3 (BAI1-associated protein 3)
- Bscl2 (BSCL2 lipid droplet biogenesis associated, seipin)
- Carmil2 (capping protein regulator and myosin 1 linker 2)
- Dgka (diacylglycerol kinase, alpha)
- F10 (coagulation factor X)
- F3 (coagulation factor III, tissue factor)
- Gabarapl1 (GABA type A receptor associated protein like 1)
- Jag1 (jagged canonical Notch ligand 1)
- Numb (NUMB, endocytic adaptor protein)
- Plin1 (perilipin 1)
- Plin3 (perilipin 3)
- Pon1 (paraoxonase 1)
- Psap (prosaposin)
- Ptafr (platelet-activating factor receptor)
- Rab11fip3 (RAB11 family interacting protein 3)
- Sec61g (Sec61 translocon subunit gamma)
- Tiam1 (TIAM Rac1 associated GEF 1)
- Ticam2 (TIR domain containing adaptor molecule 2)
- Vamp2 (vesicle-associated membrane protein 2)

Genes annotated directly: enables, IBA (23):
Pla2g10, Gle1l1, Epn3, Bin1, Gle1, Dapp1, Pla2g2c, Mycbpap, Arfip1, Pla2g2f, Nup35, Oc90, Nup62cl, Nup62, Mtss2, Arfip2, Epn1, Pick1, Epn2, Apoa4, Pla2g1b, Pacsin2, Pla2g5

Genes annotated directly: enables, IEA (20):
Anxa10, Anxa13, Anxa2, Hip1, Hip1r, Picalm, Psd, Psd2, Psd4, Rasa2, Rasa4, Snap91, Sptb, Sptbn1, Sptbn2, Sptbn4, Sytl5, Unc13a, Unc13b, Unc13c

Genes annotated directly: enables, IEA; ISO (17):
Anxa9, Arhgap44, Cibar1, Dysf, Epdr1, Map1lc3a, Myof, Nme4, Nr5a1, Nr5a2, Ophn1, Pla2g7, Prex1, Prkci, Slc9a1, Sytl3, Trem2

Genes annotated directly: enables, IBA; ISO (5):
- Amph (amphiphysin)
- Apoa1 (apolipoprotein A1)
- Apoa5 (apolipoprotein A5)
- Apoc3 (apolipoprotein C3)
- Apom (apolipoprotein M)

Shown not to apply (2):
Rs1, Syt4

Identifier: GO:0005543
Parent terms: is a lipid binding
Child terms with annotated genes: phosphatidylserine binding (70); calcium-dependent phospholipid binding (49); 1-phosphatidylinositol binding (14); phosphatidylethanolamine binding (16); phosphatidylcholine binding (29); GPI anchor binding (5); lysophosphatidic acid binding (8); phosphatidic acid binding (26); phosphatidylglycerol binding (19); phosphatidylinositol phosphate binding (188); ceramide 1-phosphate binding (6)
